cervical mucinous adenocarcinoma
Danio rerio, Alliance of Genome Resources disease annotations

A cervical adenocarcinoma that derives from mucin producing epithelial cells.

Identifier: DOID:3701
Parent terms: is a mucinous adenocarcinoma; is a cervical adenocarcinoma
Evidence codes: IEA electronic annotation

Associated genes (1):
- stk11 (serine/threonine kinase 11): implicated via orthology, IEA based on STK11 (Hsa)
